Transcription factor: ZNF710 (zinc finger protein 710)
Species: Homo sapiens
Database: ChEA3, Enrichr query co-occurrence library
Content: the 300 genes that most often appear with the factor in gene lists submitted for enrichment analysis

Co-occurring genes (298):
HHAT, HOOK2, PXDN, NCOA3, BHLHE40, CTDSP2, TNS3, CELSR1, CDKN1A, HOOK1, EGR1, ZFHX3, GSE1, PTP4A3, BCL9L, RARA, AHNAK, ZFP36L1, IRS2, NCOR2, NFIA, ZMIZ1, ITM2C, PLPPR3, TRAF3,
KLF6, PLEC, PDPK1, ABR, SMAD3, JADE2, PKN1, TRIM8, MELTF, ZFP36L2, DDR2, FOS, SMIM29, ARID1A, CDK6, MRTFA, JUN, AURKB, MTSS1, KLF4, MKNK2, ITPKB, NFIC, NFIX, SRCAP,
ZBTB7B, DUSP5, FOSL2, RREB1, JARID2, TNRC18, POLR1G, CCND1, ZHX2, RIN3, ZMYND8, RHOB, LRIG1, RERE, DUSP4, CMIP, SOX9, HIPK2, MGLL, PRDM1, DUSP6, ARID5B, TCF7L2, GDF15, FRMD4A,
TTYH3, SLC2A1, RNASE12, KCTD15, DPYSL2, NOTCH1, FURIN, EFNA2, FOXP1, CITED2, LFNG, ID3, FSCN1, ZBTB7A, RXRA, ARID3A, GADD45B, KLF7, SLC6A6, SORL1, BCOR, DDIT4, TRIO, CEBPD, PIGU,
SOX4, MYH9, ST3GAL1, PARP14, LHFPL2, RNF213, THBS1, TINAGL1, IGF1R, ZNF217, ULK1, GRN, CHD6, FNDC3B, TET3, FASN, VCAN, SMAD7, ZNF516, JUNB, NAV1, TLE3, JUP, RUNX1, CD44,
SULF2, C1D, IQSEC1, ZC3H4, LGALS3BP, PDE4D, PFKFB3, PRKCSH, RARG, RBM47, SH3BP2, NAV2, YPEL2, MSI2, NDST1, MAFB, NR2F2, FBXL19, BCL6, CBFA2T3, ETV6, GALNT2, ATXN1, ETS2, EPHA2,
FAM53B, ZEB2, CASZ1, PLXNB2, IRS1, CCND2, LPP, RAB31, IER3, IL6R, MCL1, MACF1, DNMT3A, SEMA4B, BCL3, CEMIP2, CD9, ARHGEF10L, SLC7A5, EHD1, KDM6B, HDAC4, ICAM1, BTG2, PTPRJ,
NRP1, HIVEP2, MAML3, PPARGC1B, COTL1, IRF1, PIEZO1, CFLAR, RAP1GAP2, CDC42EP4, FEM1C, JAG1, CUX1, TNFAIP2, AGO2, FKBP5, IFIT3, SPTBN1, SBNO2, LMNA, LPAR1, MLXIP, GADD45A, AKAP13, IRF2BP2,
MIDN, LRP5, SPSB1, KLF13, DLEC1, SGK1, IRF2BPL, DNPEP, DHRS3, PITRM1, MYC, LZTS2, SERPINB8, HIVEP3, KMT2B, EPAS1, FOXP4, MARCKS, ARID1B, TP53INP1, RIN2, ZFP36, RASA3, ZBTB38, CSTB,
LASP1, NOL4L, ECE1, NPPC, KIAA1217, SLC7A11, DHX8, AMPD3, PBX1, CELF2, TXNIP, MARCKSL1, RUNX3, AUTS2, PITPNM2, FRMD4B, SH3PXD2A, PMEPA1, NACC2, VGLL4, SOCS2, ID2, TRPS1, CXXC5, SH2B3,
PDE4B, KAT6B, SLC7A8, TNS1, TSKU, ATP11A, GAS7, NFKBIA, ACTN1, GATD3, ZNF827, ARL4C, SLC43A2, NFATC1, GSN, AHDC1, ST3GAL5, B3GNT2, NDRG1, ZBTB20, SVIL, LCOR, SRC, DTX3L, ELK3,
DOT1L, KSR1, NEURL1, SOCS3, ABTB2, AFF1, ITPRIPL2, IRF2, ZBTB16, CAPN2, CPEB2, GRB10, DOCK4, CKB, EXT1, ABAT, RHBDF2, CREBBP, PRNP, ADGRG1, TNFAIP3, PCDH1, KLF9
